# Gtf3c1 (general transcription factor III C 1)

Organism: Mus musculus
Source: TFLink, small- and large-scale evidence

Targets (1148):
Sri 1700064H15Rik Celsr3 Vcpip1 Hdlbp Rnaseh2a Banp Wtap Zmat4 Cenpu Syvn1 Krtap14 Cdk5 Qki Zfp513 Dlg2 Rxfp1 Adnp Lmna Pip4k2b Ap3s1 Neurl2 Ypel4 Bscl2 Lrrc56
Lmo4 Ubc Kifbp Prr14 H2ac11 Zfp664 Fem1a Ikzf4 Pou3f2 Fam216a Wdpcp Serf2 Gm10308 Cttnbp2 Uba3 Sgip1 Rcan2 Cadm3 Ptov1 Pfdn4 Por Ints14 Eif1 Rcc2 Ankrd13a
Pknox1 Fbxo38 Wwc1 Tsc22d4 Dlg4 Gspt1 Nop14 Mcm4 Ubald1 Btrc Fap Ewsr1 Mbd5 Tfap4 Sigmar1 Josd2 Kmt2a Bbs9 Tada3 Aspdh Akirin1 Pard6a Vezf1 Cenpn Insyn1
Cops5 Tmprss11a Zfp219 Opa1 Tsc22d1 Mn1 Bmyc Usp19 Bhlhe22 Arhgap24 Wdr31 Babam2 Fam168b Fam220a Atxn7l1 Dcp1a Dusp1 Tcf12 Acp6 Pten Rbm25 Them6 Ssna1 Calm1 Myl12b
Zc3h10 Cdipt Dnaja1 Hoxa7 Gap43 Fam110a Mtmr14 Asb8 Fnbp1l Kif2c Mapk10 Ppfia3 Rimbp2 Hsp90ab1 Kansl3 B4galt7 Dixdc1 Epb41l3 Zfand3 Cwc27 Rnasek Sox12 Rhbdd3 Dclk1 Taf15
Cpsf2 Hap1 Six3 Pou3f3 Ptprt Npsr1 Max Higd2a Slx4ip Ing3 Tmsb10 Klhl15 Dbp Negr1 Mtdh Prmt3 Cc2d2a Wasf1 Agtpbp1 Cirbp Zfp850 Ppp1r12a Smarcal1 Celf4 Fosb
Fem1c Lgi1 Cacng7 Poc1a Lats1 Tmem198 Rab33a Meis2 Atg16l2 Med16 Anapc13 Cpt1c Gnas Atf6 Cep104 Mrps27 Txnl4b Wdr36 H2bc4 Ccar2 Mkks Plxna2 Ppm1l Ap1ar Cdca7l
Fchsd2 Thtpa Ptprd Ggn Arpc4 Tcerg1 Zfyve1 Ap4m1 Ccdc88a Flcn Kcnj3 Fubp3 Lrrc40 Myl6 Cdh10 Wipf2 Fbxl18 Apc2 Ppp1r13l Cntnap4 Gpm6a Plekha4 Syn1 Ctsa Mettl15
Trarg1 Tmub2 Dlx5 Scn2a Shisal1 Rptor Mthfsd Ift140 Csnk1g2 Otx1 Hras Fmc1 Zbtb20 Ppp1r10 Rgs4 Upk3a Ccar1 Ttc39b Cnih4 Brinp3 Ep400 Camk2b Cby1 Syngap1 Nol8
Cnppd1 Qrich1 Kcnip4 Abce1 Ythdf3 Aup1 Sik2 Pbx2 Rnf185 Phb1 Slc26a7 Kcnk1 Ncdn Ndufs7 Tst Nyap2 Maf1 Crtc2 Timp2 Lrig1 Slbp Ap2m1 Itpr1 Fez1 Gm10382
Mrpl44 Aldoa Dusp6 Atp5pd Lsm14b Ube4a Cdca2 Oga Ccdc92 Gtpbp1 Ptpra Lasp1 Sqstm1 Gabra3 Ptch1 Skida1 Gm20390 Jarid2 Dhx16 Tardbp Ptcd2 Bcl6 Invs Gpr85 Polq
Septin2 Gramd1b Cic Masp1 Stt3a Rab11a Eml4 Paxip1 Kat7 Hyal2 Acp2 Apbb2 Ahdc1 Hnrnph3 Aven Ece2 Gripap1 Grp Ranbp6 Ccdc192 Nufip2 Gpm6b Rusc2 Pfn2 Rap2a
Tmem198b P2rx3 Blvrb Psma7 Zfp462 Kctd9 Stxbp6 Cand2 H2ac8 Ddit4l Vps33a Gria2 Gabra2 Hexim1 Zc3hc1 Unk Fbxo31 Utp18 Cspp1 Pnpla6 Atp6v1d Mettl24 Fbxw7 Actrt3 Cbarp
Lmo3 Ints6 Rbm3 Txnl4a Neurl4 Rtkn2 Coxfa4 Ptp4a1 Ttll7 Spty2d1 Srp68 Zscan22 Tmtc3 Rpia Gapvd1 Mia2 Kcnt1 Alms1 Gria1 Smarcc2 Anapc2 Ppp2r3d Cyp51 Uros Srek1ip1
L3hypdh Uqcrh Shtn1 Arpp21 Mynn Kifc5b Eef1akmt4 Lrrn3 Plppr1 Zfp27 Dlst Trmt112 Taco1 Npm1 Arrdc3 Odr4 Brd2 Cttnbp2nl Ddr1 Pbld1 Arid4b Pitpnc1 Spred3 Nat10 Tet2
Clstn3 Med6 1700001O22Rik Aacs Syn3 Dgat1 Pcdh9 Ehd1 Gm43517 Garnl3 Nrep St3gal2 Mpst Gmpr2 Bod1l Ctdspl2 Coro2b Rps26 Hipk1 Frg2f1 Eif4a1 Hspd1 H2ac13 Cacng8 Clpb
Foxj3 Fam53c Iftap Dst Gm9996 Slc28a3 Samd14 Lrrc8c Aldh4a1 Dedd Fbxw11 Mocs3 Knl1 Snap91 Polr2a Mef2d Fam131a Polg Myo7a Celf2 Prkci Gnpda2 Lhx2 Ptcd3 Pde10a
Tspan4 H2ac22 Madd Maneal Dusp3 Akt1s1 Ncstn Gpr88 Ttc13 Setd2 Asic2 Hsf2bp Fam90a1b Mbtd1 Prdx5 Runx1t1 Mrps18c Selenow Rbm39 Baz1b Dffb Ighmbp2 Trpm4 Hipk3 Cplx2
Prdm8 Mdga2 Ptprf Get3 Ubap2l Prdx2 Arhgdib Ddx42 Slc4a2 Phip Sharpin Ccdc47 Sin3a Aagab Dpy19l4 Adgrl3 Rad23b Ank3 Smim18 Wdfy1 Gpn3 Mdga1 Cdk4 Ctnnb1 H4c1
Cnot6 Piwil4 Dohh Pbx1 Mcm7 Ankrd17 H3c2 Snrpd3 Kmt2d Stau2 Cotl1 Utp3 Per2 Gpr26 Gipc1 H2ac6 Gdf11 Dlgap2 Rnf44 Ift27 Pafah2 Nacc2 Fbxo36 Syt4 Usp36
Dctpp1 Ndufaf1 Arid1a Cdk11b Krtap4-7 Chmp2a Timm21 Fam78a Nsg2 Mmachc Rab36 Ciao3 Mmp16 Aamp Gpr173 Mpp2 Scrt2 Mblac1 Exd2 Ube2e3 Epo Chmp4b Zdhhc8 Shoc2 Stmn4
Hlcs Prmt5 Hspe1 Lefty1 Usp16 Cdpf1 Prcc Atxn1 Kcnk3 Atpsckmt Ro60 Wbp4 Cenpe Magi2 Dhx8 Rpl19 Lekr1 Mrps18b Fut10 Ap2s1 Zbtb12 Bzw2 Exoc7 Cadm1 Atp2b4
Hist1h2ap Rsrc1 Chd3 Prkce Pnn Syt3 Ang Foxg1 Arhgef9 Tcf4 Pou2f1 Psip1 Bmi1 Chn1 Sstr2 Supt4a Opcml Tsc1 Nrdc Rcan3 Rufy3 Ankrd40 Slc6a4 Gm5447 Slc35e2
Mia3 Cdk5rap2 Fanci Rab1a Mrpl21 Dap3 Ssbp2 Frat1 Cdca3 Nusap1 Ptbp1 Usp9x Cdon Ccdc163 Celf1 Cdc40 Eif2s1 Erp44 Ptprz1 Xrcc5 Uchl1 Usp2 Pakap Disp3 Preb
Dcun1d3 Nfix Ctnnd1 Inava Rps20 Mlst8 Rgs16 Cacng2 Atf5 Ptpn21 Mrps11 Abr Rab28 Tmem115 Frat2 Numbl Ddi2 Pprc1 M6pr Cops8 Rita1 Cltc Eif4a2 Cmc2 Mlip
Gatad2b B4gat1 Ssc5d Cdyl2 Ccm2 Scrt1 Ints9 Atg12 H2ac23 Slitrk3 Gm28047 Drc8 Sass6 Ss18 Sptbn4 Jpt1 Zfp74 Smad4 Atrnl1 Tenm2 Dtx4 Alg8 Dhx38 Amdhd2 Cacna2d4
Eif3b Fgf9 Gm11175 Polr1a Fnip2 Snrnp27 Klhl14 Ect2 Ppp6r3 Fbxl14 Mettl26 Uba1 Cnot9 Acadsb Rcc1l Wasl Rasgrf1 Mturn Ccna2 Scd2 Gm10549 Spred2 Tmem242 Tenm1 Lrpprc
Polr3d Mon1a Ppp1r12b Wwox Fam227a Nalf1 Cdc34 Senp3 Gnb2 Pnrc1 Cdc20 Metap2 Nr6a1 Ist1 Ldb2 Casc3 Calm2 Gng3 Fadd Itprip Fndc9 Actr3 9430015G10Rik Kif18a Cul2
Pbld2 Frmd6 Raly Prr12 Nedd8 Camta1 Foxp4 Cecr2 Agbl5 Gabbr1 Lsg1 Sash1 Bzw1 Ptma Odf2 Pard3 Atf7 Ppp2r1b Alcam Ccng2 Snx27 Uchl3 Reps1 Neb Zfp710
Pik3r1 Dcaf6 Eed Zfpl1 Heatr5a Ccdc107 Ly6h Fam72a P3h1 Taok2 Gdf9 Tram1l1 Eef1akmt3 Zbtb40 Phf23 Tti2 Akr1b1 Aloxe3 B3gat1 Trip12 Fosl1 Tnni3 Cep290 Brsk1 Nol4
4930519P11Rik Rpl18 Nog Usp5 Tbc1d1 Acad9 Kif20b Galnt10 Slmap Ash1l Calcoco1 Sacm1l Aunip Hmgb1 Ryr3 Nup153 Atp2b2 Chac1 Satb2 Ss18l1 Nop56 Dffa Fam168a Auts2 D16Ertd472e
Fhad1 Jph4 Samd1 Tle2 Tfrc Clcn6 Nr1h3 Anapc10 Rnf24 Me2 Tex30 Zzz3 Hemk1 Polr1g Mfap3 Ribc1 Timm29 Cux2 Cdca5 Pnkd Srm Hdac9 Odad3 Dad1 Desi1
Impdh2 Gm43738 H2ac4 Ank2 Rragd Spink10 Abhd16a Zbtb18 Ccni Nos1 Oser1 Usp32 Prkcsh Cct5 Lrrtm2 Rrp1 Ccdc126 Git1 Diaph1 Uqcrq Yipf7 Pabpc5 Ppig Mageb3 Cmas
Paqr4 Mlec Unc79 Nfil3 Anp32a Srsf2 Serinc3 Syt7 Dhx33 Lrfn2 Tinf2 Tcf3 Vamp4 Frg1 Htra2 Rspo3 Zcchc9 Tab1 S100a10 Hnrnpc Lrrc4b Ncln Zbtb10 Gpr162 Rufy2
Gak Slc33a1 Tph1 Celf6 Tacc1 Alg9 Sv2c Foxp2 Spata17 Banf1 Mtf2 Fbxo33 Snx25 Tceal3 Eef1d Ephb2 Bccip Kctd2 Tmem167b Dpm1 Xpot Kcnn2 Abhd4 Tomm40 Psmb3
Tmem260 Fgf13 Yipf2 Mex3b Csmd2 Ep300 Atg101 Zfp46 Thg1l Mrpl30 Tle4 Elavl2 Uspl1 Zfp607b Ppp1r15a Pqbp1 Helq Nek11 Scyl2 Cep128 Nme1 Wsb1 C1ql3 Cfap20 Tnrc18
Adamts6 Cacnb1 Fosl2 Mfsd11 Polr2l Septin11 Sphk2 Cdk9 Mier2 Mettl1 Adgrl1 Dot1l Faf1 Zbtb7b Rpl22 Cnot1 Tex9 Lingo1 Ppp2r2b Nell1 Ywhaz Ccr10 Prox1 Nvl Pcdh19
Cxxc4 Luc7l2 Rcor1 Grk4 Slc15a2 Ankmy2 Srsf3 Drg2 Dync1i2 Mycn Ube2d3 Sox11 Morf4l1 Tmem101 H2az1 Chpf Calm3 Dut Pbx3 Gphn Etv5 Psd3 Cdiptos Plau Coro1a
Akt2 Nfia Mef2a Cd164 Mcl1 Nck2 Phrf1 Ror2 Crem Cdkn1b Cfap77 Rbks Mterf3 Ikzf5 Acsf3 Gpatch2 Oasl1 Actg1 Pkia Mllt3 Jkamp Nmral1 Efna3 Naa35 Rtcb
Myo1h Kcnab2 Myt1l Cry1 Kpna2 Exoc2 Ltbp1 Iqch Stk25 Nfkbil1 Tomm6 Smc3 Ankmy1 Cenpp Phlpp1 Iqcc Tmem120b Vamp2 Tex14 Kat6a Nefl Eefsec Lacc1 Trib1 Rgs3
Cln8 Eny2 Lrrc7 Mrpl46 Nphp4 Tia1 Arhgap11a Trim37 Edil3 Cfap97d1 Cbx4 Frs3 Fdx2 Sox9 Cep63 Hsph1 Aicda Btbd9 Shank1 Cntnap1 Dek Nudt13 Sema3a Ovca2 Errfi1
Fam20b Gria3 Tufm Mitd1 Khdrbs1 Rabgap1l Naa12 AU040320 Slc44a1 Map7d1 Lta4h Nrxn1 Pcdh17 Hmbox1 Hspa8 H2ac7 Gbp7 Kdm3a Mob4 Ddit3 Rnase4 Cntnap5a Rbfox2 Cdt1 Slc29a4
Atxn7l2 Srsf11 Tmem175 Copz1 Oaz1 Nr4a2 Paxx Pde4a Marchf4 Asah1 Rfx3 Eif1ad Sbf2 Jmjd8 Rbm5 Tigd5 Prpf40a Arrb1 Rbfox3 Mbd6 Rbbp6 Actb 2010109A12Rik Mgat4c Rpl18a
Srxn1 1810010H24Rik Mpc2 Cpeb3 Ube2b Ube4b Sipa1l1 Tcp11l2 Lrrc41 Jakmip1 Prpf40b Gapdh Pcmt1 Atp1b1 Meis3 Fus Phf14 Gorab Gng4 Purb Foxj2 Timm17b Phf12 Zfp536 Atp6v1g2
Sh2d6 Ilf2 Dpf1 Ccdc85c Srgap2 Ssrp1 Tbc1d17 Plekhg2 Rtel1 Ldha Ulk4 Txndc12 Ftl1 Rgl2 Dnmt1 Vps33b Orc4 Rpn2 Pik3r3 Mef2c Arl6ip6 Fos Klhl24 Prkdc 2810408A11Rik
Uchl5 Cnnm4 Rnf216 Pafah1b3 Irs2 Batf2 Xrcc6 Ctnna3 Sox5 Prkag2 Retreg2 Xbp1 Btf3l4 Trmt13 Lcp2 Slf1 Epha3 Gucd1 Neurod6 Ddx54 Stx16 Dtd2 Tifa
